immunodeficiency 50
Xenopus laevis, Alliance of Genome Resources disease annotations

A combined immunodeficiency characterized by profound lymphopenia, hypogammaglobulinemia, poor immune response to vaccine antigens, fluctuating neutropenia and onset in early childhood of recurrent bacterial or varicella zoster virus infections that has material basis in hemizygous mutation in MSN on chromosome Xq12.

Identifier: DOID:0112001
Synonyms: CID due to moesin deficiency; combined immunodeficiency due to Moesin deficiency; IMD50; immunodeficiency 50, X-linked recessive; MSN-related combined immunodeficiency; MSN-related condition
Parent terms: is a X-linked recessive disease; is a combined immunodeficiency
Evidence codes: IEA electronic annotation

Associated genes (2):
- msn.L (moesin L homeolog): implicated via orthology, IEA based on MSN (Hsa)
- msn.S (moesin S homeolog): implicated via orthology, IEA based on MSN (Hsa)
